RAVE complex
Canis lupus familiaris, Gene Ontology annotations

A multisubunit complex that in Saccharomyces is composed of three subunits, Rav1p, Rav2p and Skp1p. Acts transiently to catalyze assembly of cytoplasmic V1, with membrane embedded V0 to form the V-ATPase holoenzyme.

Identifier: GO:0043291
Parent terms: is a protein-containing complex; part of cytoplasm
Aspect: cellular component
Evidence codes: IEA electronic annotation

Genes annotated directly (3):
- DMXL1 (Dmx like 1): part of, IEA
- DMXL2 (Dmx like 2): part of, IEA
- ROGDI (rogdi atypical leucine zipper): part of, IEA
